Disease: neonatal inflammatory skin and bowel disease 1
Species: Xenopus tropicalis
Database: Alliance of Genome Resources disease annotations
Description: An autoinflammatory disease that has material basis in homozygous mutation in the ADAM17 gene on chromosome 2p25.
Identifier: DOID:0061192
Synonyms: ADAM17-RELATED CONDITION; NISBD1
Parent terms: is a autosomal recessive disease; is a autoinflammatory disease; is a myocarditis; is a Neonatal Inflammatory Skin and Bowel Disease
Evidence codes: IEA electronic annotation

Associated genes (1):
- adam17 (ADAM metallopeptidase domain 17): implicated via orthology, IEA based on ADAM17 (Hsa)
